Organism: Mus musculus
Source: Gene Ontology annotations
Aspect: biological process
Evidence codes: IEA electronic annotation

Genes annotated directly (1):
- Treh (trehalase (brush-border membrane glycoprotein)): involved in, IEA

GO term: trehalose metabolic process
The chemical reactions and pathways involving trehalose, a disaccharide that consists of two molecules of glucose and is isomeric with sucrose.
Identifier: GO:0005991
Synonyms: mycose metabolic process; mycose metabolism; mykose metabolic process; mykose metabolism; trehalose metabolism
Parent terms: is a disaccharide metabolic process
Child terms with annotated genes: trehalose catabolic process (1)
